Organism: Escherichia coli K-12
Source: Gene Ontology annotations
Aspect: molecular function
Evidence codes: IDA direct assay

Genes annotated directly (3):
- seqA (negative modulator of initiation of replication): enables, IDA PMID:7664748
- mcrB (5-methylcytosine-specific restriction enzyme subunit McrB;mcrB-S): enables, IDA PMID:7781618
- hspQ (heat shock protein HspQ): enables, IDA PMID:12700277

GO term: hemi-methylated DNA-binding
Binding to double-stranded hemi-methylated DNA at replication foci (one strand methylated, while the other strand is unmethylated). Methylation of cytosine or adenine in DNA is an important mechanism for establishing stable heritable epigenetic marks.
Identifier: GO:0044729
Synonyms: double-stranded hemi-methylated DNA binding
Parent terms: is a double-stranded DNA binding
